Compound: LOPINAVIR
Species: Homo sapiens
Database: DGIdb

Targets (5):
- ABCB1 (ATP binding cassette subfamily B member 1): DTC
- ERVW-4 (endogenous retrovirus group W member 4): inhibitor; ChEMBL
- NFE2L2 (NFE2 like bZIP transcription factor 2): DTC
- SMAD3 (SMAD family member 3): DTC
- ZSCAN25 (zinc finger and SCAN domain containing 25): PharmGKB
